microRNA set: C12orf73
Species: Homo sapiens
Database: miEAA, miRTarBase mature

microRNAs (27):
- hsa-miR-1266-3p
- hsa-miR-1267
- hsa-miR-1468-5p
- hsa-miR-186-3p
- hsa-miR-1910-5p
- hsa-miR-2052
- hsa-miR-30a-3p
- hsa-miR-30d-3p
- hsa-miR-30e-3p
- hsa-miR-377-5p
- hsa-miR-4464
- hsa-miR-455-3p
- hsa-miR-4691-5p
- hsa-miR-4748
- hsa-miR-515-5p
- hsa-miR-5193
- hsa-miR-519e-5p
- hsa-miR-539-5p
- hsa-miR-5588-3p
- hsa-miR-580-3p
- hsa-miR-6086
- hsa-miR-655-5p
- hsa-miR-660-3p
- hsa-miR-6749-3p
- hsa-miR-6792-3p
- hsa-miR-8055
- hsa-miR-8081
